Organism: Xenopus tropicalis
Source: Gene Ontology annotations
Aspect: biological process
Evidence codes: IBA biological aspect of ancestor

Genes annotated directly (2):
- hormad1 (HORMA domain containing 1): involved in, IBA
- trip13 (thyroid hormone receptor interactor 13): involved in, IBA

GO term: meiotic recombination checkpoint signaling
A signaling process that contributes to a meiotic recombination checkpoint, that acts during late prophase I (pachytene) and prevents segregation of homologous chromosomes until recombination is completed, ensuring proper distribution of the genetic material to the gametes.
Identifier: GO:0051598
Synonyms: meiotic recombination checkpoint; pachytene checkpoint; signal transduction involved in meiotic recombination checkpoint
Parent terms: is a meiotic cell cycle checkpoint signaling; is a negative regulation of meiotic nuclear division
